Organism: Homo sapiens
Source: TFLink, small-scale evidence

Targets (17):
- ABCG5 (ATP binding cassette subfamily G member 5): inferred by curator [TFactS_via_DoRothea]; PMID 22761861, 19258656
- SREBF1 (sterol regulatory element binding transcription factor 1): chromatin immunoprecipitation assay, inferred by curator [GTRD, IntAct_via_DoRothEA, ReMap, TFactS_via_DoRothea]; PMID 29126285, 19258656, 24234451, 22761861, 27924024, 26120082
- CD36 (CD36 molecule (CD36 blood group)): inferred by curator [TFactS_via_DoRothea]; PMID 22761861, 19258656
- G6PC1 (glucose-6-phosphatase catalytic subunit 1): inferred by curator [TFactS_via_DoRothea]; PMID 22761861, 19258656
- ABCG4 (ATP binding cassette subfamily G member 4): inferred by curator [TRRUST]; PMID 29087512, 16141411
- FASN (fatty acid synthase): chromatin immunoprecipitation assay, inferred by curator [GTRD, IntAct_via_DoRothEA, ReMap]; PMID 29126285, 27924024, 24234451, 26120082
- ABCG8 (ATP binding cassette subfamily G member 8): inferred by curator [TFactS_via_DoRothea]; PMID 22761861, 19258656
- HK1 (hexokinase 1): chromatin immunoprecipitation assay, inferred by curator [IntAct_via_DoRothEA, ReMap]; PMID 29126285, 24234451, 26120082
- BHLHE40 (basic helix-loop-helix family member e40): chromatin immunoprecipitation assay, inferred by curator [GTRD, ReMap, TFactS_via_DoRothea]; PMID 22761861, 29126285, 27924024, 19032342
- PLTP (phospholipid transfer protein): inferred by curator [TFactS_via_DoRothea]; PMID 22761861, 19258656
- ABCA1 (ATP binding cassette subfamily A member 1): chromatin immunoprecipitation assay, inferred by curator [GTRD, ReMap, TFactS_via_DoRothea, TRRUST]; PMID 29126285, 16141411, 19258656, 22761861, 27924024, 29087512
- APOE (apolipoprotein E): chromatin immunoprecipitation assay, inferred by curator [ReMap, TFactS_via_DoRothea]; PMID 22761861, 29126285, 19258656
- ABCG1 (ATP binding cassette subfamily G member 1): chromatin immunoprecipitation assay, inferred by curator [GTRD, ReMap, TFactS_via_DoRothea, TRRUST]; PMID 29126285, 16141411, 19258656, 22761861, 27924024, 29087512
- PCK2 (phosphoenolpyruvate carboxykinase 2, mitochondrial): chromatin immunoprecipitation assay, inferred by curator [ReMap, TFactS_via_DoRothea]; PMID 22761861, 29126285, 19258656
- PPARG (peroxisome proliferator activated receptor gamma): inferred by curator [FANTOM4_via_DoRothEA, ReMap]; PMID 29126285, 15060163, 20211142
- PFKFB1 (6-phosphofructo-2-kinase/fructose-2,6-biphosphatase 1): inferred by curator [IntAct_via_DoRothEA]; PMID 24234451, 26120082
- FBP1 (fructose-bisphosphatase 1): inferred by curator [TFactS_via_DoRothea]; PMID 22761861, 19258656

Transcription factor: NR1H2 (nuclear receptor subfamily 1 group H member 2)
